# ERBB2 Activates PTK6 Signaling

Organism: Homo sapiens
Source: miEAA, miRPathDB Reactome mature

microRNAs (12):
hsa-miR-22-3p, hsa-miR-301a-5p, hsa-miR-145-5p, hsa-miR-193a-3p, hsa-miR-146a-5p, hsa-miR-146b-5p, hsa-miR-125b-5p, hsa-miR-205-5p, hsa-miR-2861, hsa-miR-199a-5p, hsa-miR-125a-5p, hsa-miR-133a-3p
